# St8sia3

Organism: Mus musculus
Source: miEAA, miRTarBase mature

microRNAs (14):
- mmu-miR-106a-5p
- mmu-miR-106b-5p
- mmu-miR-149-5p
- mmu-miR-17-5p
- mmu-miR-19b-3p
- mmu-miR-20a-5p
- mmu-miR-20b-5p
- mmu-miR-301b-3p
- mmu-miR-3062-5p
- mmu-miR-374b-5p
- mmu-miR-741-3p
- mmu-miR-7b-5p
- mmu-miR-9-5p
- mmu-miR-93-5p
